Eip74EF (Ecdysone-induced protein 74EF)
Drosophila melanogaster, TFLink, small-scale evidence

Targets (1):
- Eig71Eg (Ecdysone-induced gene 71Eg): DNase I footprinting,inferred by curator [ORegAnno,REDfly]; PMID 20965965, 26578589, 8557043, 2208281; DNase I footprinting,inferred by curator [ORegAnno,REDfly]; PMID 20965965, 26578589, 8557043, 2208281
